Organism: Homo sapiens
Source: miEAA, NPInter precursor

microRNAs (3):
- hsa-mir-150
- hsa-mir-6807
- hsa-mir-320a

microRNA set: HSPA9
